# hereditary mucosal leukokeratosis

Organism: Homo sapiens
Source: GenCC gene-disease validity submissions

Genes (2):
- KRT13 (keratin 13): supportive (autosomal dominant, Orphanet) PMID:7493031 PMID:10561721
- KRT4 (keratin 4): supportive (autosomal dominant, Orphanet) PMID:10652003 PMID:12828738

Identifier: MONDO:0015748
